Gene set: GOCC_COMPLEMENT_COMPONENT_C1_COMPLEX
Species: Homo sapiens
Database: MSigDB 2026.2.Hs, GO cellular component
Description: complement component C1 complex
Exact source: GO:0005602

Members (5):
- C1R (complement C1r)
- C1S (complement C1s)
- C1QB (complement C1q B chain)
- C1QC (complement C1q C chain)
- C1QA (complement C1q A chain)
